Organism: Sus scrofa
Source: Gene Ontology annotations
Aspect: biological process
Evidence codes: IEA electronic annotation

Genes annotated directly: involved in, IEA (4):
- CADM1 (cell adhesion molecule 1)
- CNTN5 (contactin 5)
- DVL1 (dishevelled segment polarity protein 1)
- PTPRD (protein tyrosine phosphatase receptor type D)

Further genes annotated to more specific terms (5):
- NLGN3 (neuroligin 3)
- PCDH17 (protocadherin 17)
- NLGN1 (neuroligin 1)
- BSN (bassoon presynaptic cytomatrix protein)
- LRP4 (LDL receptor related protein 4)

GO term: presynapse assembly
The aggregation, arrangement and bonding together of a set of components to form a presynapse.
Identifier: GO:0099054
Synonyms: presynapse biogenesis; presynaptic terminal assembly
Parent terms: is a cellular component assembly; is a presynapse organization; part of synapse assembly
Child terms with annotated genes: presynaptic membrane assembly (3); presynaptic active zone assembly (2)
